Organism: Homo sapiens
Source: Enrichr library CCLE Proteomics 2020
Set type: proteins with high abundance in a cell line or tissue by mass spectrometry
Resource: https://portals.broadinstitute.org/ccle

Genes (1036):
AACS, AAMP, AARS1, ABCA12, ABCA7, ABCG1, ABHD14A, ABHD14B, ABRACL, ACCS, ACP2, ACSS3, ACTL6A, ADAMTS1, ADCK2, ADCK5, ADCY9, ADNP2, ADO, ADPRS, ADSS2, AFMID, AGA, AGGF1, AGR3,
AK1, AK5, AKAP5, AKIP1, AKR1A1, AKR7A2, AKT1S1, AKTIP, ALAD, ALDH16A1, ALDH4A1, ALDH9A1, ALKBH3, ALKBH6, ALKBH7, AMDHD2, AMPH, ANKRD13D, ANKRD16, ANKRD17, ANKRD26, ANKRD50, ANKS1A, ANXA6, AP1B1,
AP3B1, AP3D1, AP3M1, AP3M2, AP3S1, APAF1, APC, APIP, APPL1, APRT, ARB2A, AREG, ARF5, ARFGAP1, ARFGEF3, ARFIP2, ARHGAP1, ARHGAP35, ARHGDIA, ARHGEF37, ARL2BP, ARL3, ARMC1, ARMC6, ARPC1A,
ARPC5L, ARPP21, ARRB1, ASAP3, ASMTL, ASPSCR1, ATG101, ATG2A, ATG4A, ATOX1, ATP23, ATP2C2, ATP6AP2, ATP6V1B1, ATPSCKMT, ATXN1L, ATXN7L3B, B3GAT3, B4GALNT1, B4GALNT3, B4GALT6, B9D1, B9D2, BANF1, BBOX1,
BCAS3, BCKDK, BCL2, BCL2L11, BDH1, BIRC2, BLTP3A, BLTP3B, BLVRA, BLVRB, BOK, BPIFB1, BPNT1, BRAF, BRAP, BRK1, BSDC1, BST2, BTF3L4, C11orf68, C12orf43, C12orf57, C1orf122, C1orf226, C1orf50,
C2CD5, C6orf136, C6orf141, C7orf25, CA8, CAB39L, CACFD1, CACHD1, CACNA1F, CADM4, CADPS2, CAMK1D, CAMKK2, CAMSAP3, CANT1, CAP2, CAPN7, CARHSP1, CASD1, CASKIN1, CASTOR2, CBX1, CBX4, CBX7, CC2D1A,
CCDC106, CCDC112, CCDC117, CCDC149, CCDC18, CCDC6, CCDC91, CCM2, CCND1, CDC34, CDK14, CDK3, CDK5, CDKN1B, CDNF, CDYL2, CELSR1, CELSR2, CENPK, CEP120, CEP131, CEP250, CEP76, CEP78, CEP85L,
CEP89, CERS4, CERT1, CETN3, CFAP298, CHMP1A, CHMP6, CIAO3, CIC, CILP2, CIRBP, CKS2, CLCA2, CLDN18, CLIC4, CLNS1A, CLPP, CLSTN2, CLU, CNDP2, CNOT6L, CNOT8, CNPY4, CNTLN, COASY,
COCH, COL14A1, COLEC10, COMMD10, COMT, CORO1B, COX18, CPNE1, CPT1C, CRABP2, CREBZF, CRH, CROT, CRYZL1, CST3, CTSF, CXXC5, CYBC1, CYP24A1, CYP4V2, CYP4X1, CYRIB, DACH2, DBX1, DCAF10,
DCAF12, DCAF7, DCK, DCLK1, DCP2, DCPH1, DCXR, DDAH1, DDAH2, DDT, DEDD, DENND1A, DERL1, DGCR2, DGCR6L, DHFR, DHFR2, DHRS13, DHTKD1, DIP2C, DIS3L2, DLG1, DLGAP4, DMXL1, DNAJB9,
DNAJC1, DNASE2, DOHH, DPP7, DPY19L3, DSTN, DTNA, DTWD2, DTYMK, DVL3, E2F1, ECHDC2, ECI2, EDARADD, EDC4, EEIG1, EFHD1, ELAPOR1, ELAPOR2, ELN, ELOF1, ELP2, ELP4, EMSY, ENOSF1,
ENOX2, ENPP1, ENTPD2, EOLA2, EPB41L4A, EPM2AIP1, EPS15L1, ERLIN1, ERLIN2, ESRRB, ETFBKMT, EYA1, FAAH, FAAP100, FADD, FAIM, FAM174B, FAM222B, FAM234B, FANCF, FBP1, FBP2, FBXL17, FBXO10, FBXO45,
FBXO46, FBXW9, FER1L4, FGFR1, FHIP1B, FICD, FIGNL1, FKBP4, FKTN, FLRT3, FLYWCH2, FMO5, FN3KRP, FNBP1L, FOLH1, FPGT, FRMD4A, FRMD4B, FRS2, GAA, GALK1, GAMT, GATA2, GATA3, GATM,
GCDH, GCNT1, GDI1, GDPGP1, GEMIN8, GET1, GET3, GFM2, GFRA1, GGA3, GGCT, GGH, GGPS1, GGT5, GLTP, GLUD2, GLYATL2, GNB1L, GNB5, GNPNAT1, GNPTG, GNS, GORASP1, GPBP1L1, GPC4,
GPD1, GPR108, GPRIN1, GPT2, GPX4, GRB2, GREB1, GRHPR, GRIP1, GRN, GRSF1, GSDMD, GSK3A, GSN, GSPT1, GSS, GSTA2, GSTCD, GSTM3, GTF2IRD2B, GUSB, GYG1, HAGH, HDDC3, HDHD2,
HEBP1, HEBP2, HECA, HECTD4, HECW1, HEMK2, HEXA, HEXD, HGH1, HIKESHI, HINT1, HIP1, HIP1R, HIPK3, HLCS, HMGCR, HMGXB4, HNMT, HOOK1, HOXC11, HSD17B4, HSF2, HYCC2, ICOSLG, IDI1,
IER3IP1, IFNAR1, IFT122, IFT172, IFT20, IFT22, IFT38, IFT43, IFT46, IFT52, IFT54, IFT56, IFT70A, IFT74, IFT81, IGFBP2, IGFBP5, IGSF1, IGSF8, IGSF9, IL6ST, IMPACT, INPPL1, INSM1, IPPK,
IRAK4, IRGQ, IRS4, ISOC1, ITFG1, ITGA9, ITGAL, ITPR2, ITSN1, JMJD4, JMJD8, KATNAL1, KCTD15, KCTD2, KCTD21, KDM4B, KDM8, KIAA0232, KIAA0319, KIAA0319L, KIAA0513, KIAA0930, KIF26B, KIF3A, KIF3B,
KLC2, KLC4, KLHDC8B, KLHL13, KLRG2, KMT5A, KPNA6, KYAT1, LAMB4, LCMT1, LIN7A, LIPC, LIPT2, LMAN1, LMCD1, LMF1, LMLN, LMOD1, LNX1, LRFN1, LRIG1, LRP1B, LRP2, LRRC31, LRRC45,
LRRIQ1, LRRN1, LTO1, LYPLA1, LYSMD3, LZTFL1, MADD, MAGED2, MALT1, MAN2B1, MANEAL, MAOB, MAP2K2, MAP2K7, MAPK14, MAPK9, MAPT, MARCKSL1, MB, MCC, MCCC2, MCF2L, MCOLN1, MCRIP1, MCTS1,
MED26, MEGF9, METRNL, MEX3B, MGP, MIB1, MIER2, MIF, MIGA2, MINDY1, MINDY3, MKS1, MLF1, MOB1B, MOCS3, MON2, MPP2, MPPED2, MROH1, MRTFB, MTCL2, MTERF2, MTHFD2L, MTMR12, MTPN,
MTX3, MUC5B, MUC6, MUM1, MVB12B, MVK, MYCBP, MYDGF, MYH7, N4BP3, NAB2, NACA4P, NACC1, NAF1, NAGA, NAGK, NAGLU, NAIF1, NANS, NAPA, NAPB, NAT1, NAT9, NAV1, NBL1,
NCAM2, NCDN, NCOA5, NCOA6, NDRG3, NECAP1, NETO2, NEU3, NHERF1, NIPSNAP3A, NIPSNAP3B, NLK, NLRP2, NME2, NMNAT3, NMRAL1, NMRK1, NOS1AP, NPDC1, NPEPPS, NPLOC4, NPNT, NPTXR, NR2C2AP, NR2F6,
NRBP2, NRIP1, NSF, NT5C3B, NTAN1, NTAQ1, NTN1, NUBP1, NUBP2, NUCB2, NUCKS1, NUDT12, NUDT16L1, NUDT2, NUDT22, NUDT3, NUDT4, NUDT5, NUMA1, OGFOD2, OS9, OSBPL2, OSCP1, OTC, OTUB1,
OXLD1, OXR1, P4HB, PAAF1, PAFAH1B3, PAGR1, PAK1, PAK3, PANX2, PAPSS1, PAQR4, PARD6A, PAX3, PAXX, PCGF3, PCMT1, PCYT1A, PCYT1B, PCYT2, PDE8B, PDGFC, PDIA2, PDXDC1, PDXP, PDZK1,
PEA15, PEBP1, PEF1, PEG3, PEPD, PER2, PER3, PEX11G, PEX26, PEX5L, PGK1, PGLS, PGM2L1, PGP, PHAF1, PHF12, PHGDH, PHKG2, PHPT1, PI4KB, PIGM, PIGN, PIGX, PIK3CA, PIK3CB,
PIK3R1, PIK3R2, PIN1, PIP4K2C, PITPNC1, PLA2G2A, PLBD2, PLCG1, PLCXD1, PLEKHF1, PLEKHF2, PLEKHG4, PLPBP, PLXNA3, PMEPA1, POC5, POLE3, POLH, PPCS, PPFIA3, PPIP5K1, PPIP5K2, PPM1A, PPM1H, PPME1,
PPP1R16A, PPP1R2, PPP1R37, PPP1R3D, PPP2R3A, PPT1, PRAME, PRCP, PRDX1, PRDX2, PREX1, PRKAA2, PRKAB2, PRKACA, PRKACB, PRKAR2B, PRKG2, PRLR, PRMT7, PROM2, PROSER3, PRR15L, PRRC1, PRSS23, PRUNE1,
PSMD10, PSPH, PSTPIP2, PTGR2, PTK7, PTMS, PTP4A2, PTP4A3, PTPA, PTPRF, PTPRS, PTPRU, PTRH1, PURB, PURG, PXMP4, PYCR1, PYCR2, PYCR3, PYROXD1, QPCTL, QTRT2, R3HDM1, R3HDM2, RAB30,
RAB36, RAB3A, RAB3D, RABEP1, RABEP2, RABGEF1, RABIF, RABL2B, RABL6, RAC3, RALBP1, RASA1, RASEF, RASSF6, RBBP8, RBBP9, RBM20, RBM3, RBM38, RBP1, RBP7, RDH16, REEP6, REG4, RELCH,
REPS1, REPS2, RETREG1, RFK, RFLNA, RGL2, RGMB, RGN, RGS12, RLIG1, RMND1, RMND5B, RNF130, RNF14, RNF41, RNFT1, ROBO2, ROGDI, ROS1, RPTN, RPTOR, RRM1, RTN1, RTN4RL2, RUFY3,
RUNDC1, RUSC2, RWDD2B, SAMTOR, SAYSD1, SCAI, SCAMP4, SCMH1, SCNN1G, SCRIB, SCRN3, SCYL2, SDC3, SDSL, SEC13, SEC14L1, SEC14L2, SEC16A, SEC61A2, SECTM1, SELENOM, SEMA4C, SEPHS1, SEPHS2, SEPTIN11,
SEPTIN2, SEPTIN3, SEPTIN4, SEPTIN5, SEPTIN7, SEPTIN8, SEPTIN9, SERAC1, SERPINA1, SERPINA2, SERPINA3, SERPINA5, SESN2, SEZ6L2, SFMBT2, SFXN2, SFXN5, SGK3, SGSH, SGSM3, SGTA, SH2B1, SH3BGRL, SH3BP5L, SH3GLB2,
SHISA2, SIAH2, SIRT2, SKIC2, SKIC3, SLAIN2, SLC14A1, SLC22A5, SLC25A14, SLC25A18, SLC25A42, SLC26A11, SLC27A4, SLC29A1, SLC2A8, SLC31A1, SLC35E2B, SLC35H1, SLC52A3, SLC7A2, SLITRK6, SMCR8, SMPD3, SNAPC4, SNX12,
SNX16, SNX2, SNX24, SNX30, SNX5, SNX6, SOD1, SOX3, SOX5, SPAG16, SPHK1, SPHK2, SPIDR, SPIN3, SPIRE1, SRCIN1, SS18L1, SSX2IP, STARD10, STK11, STK25, STK31, STOM, STXBP5L, SUB1,
SUCO, SUGP2, SULF2, SULT1E1, SULT2B1, SUMO2, SUOX, SYAP1, SYNGR1, SYNJ1, SYP, SYT1, SYT7, SYTL2, TAF11, TAF13, TAF4B, TANGO2, TAOK2, TATDN2, TBC1D10B, TBC1D17, TBC1D24, TBC1D8B, TBC1D9,
TBCA, TBCC, TC2N, TCAF1, TCEA2, TCEAL3, TCHP, TCTN1, TCTN3, TDG, TECPR1, TEPSIN, TEX9, TFAP2B, TFAP2C, TFF3, TGFBR3, THOC3, THSD7A, THUMPD3, TIAM2, TKFC, TLE5, TMCC2, TMEM106A,
TMEM120B, TMEM128, TMEM132A, TMEM143, TMEM161A, TMEM263, TMEM54, TMEM94, TNNI3K, TOR1B, TRAF2, TRAF5, TRAPPC14, TRAPPC2, TRAPPC2L, TRAPPC3, TRAPPC4, TRAPPC5, TRAPPC6A, TRIM3, TRIM36, TRPS1, TSC1, TSC2, TSC22D3,
TSLIG1, TSN, TSNARE1, TTC17, TTC21B, TTC39C, TTC9, TTL, TUB, TUBA3C, TULP4, TXLNA, TXNDC16, TXNL1, TXNL4B, UBA6, UBE2N, UBE2NL, UBE2O, UBE2R2, UBE2V1, UBE2Z, UBTD2, UCKL1, UFC1,
UFD1, UGCG, UGT2B17, ULK1, UNC119, UNC13A, UPRT, URM1, UROD, USP13, USP15, USP16, USP30, USP5, VAV2, VAV3, VDR, VMA22, VMAC, VPS37C, VPS4A, VPS4B, VSIG2, WDR13, WDR37,
WDR41, WDR54, WDR7, WDR73, WEE1, WHR1, WNT10A, WWOX, WWP1, XYLT2, YBX2, YIF1A, YTHDC2, YWHAB, ZBED3, ZCCHC2, ZDHHC23, ZFAND2B, ZFAT, ZFPM1, ZFYVE9, ZHX1, ZMAT4, ZNF274, ZNF418,
ZNF419, ZNF428, ZNF496, ZNF552, ZNF587B, ZNF639, ZNF653, ZNF701, ZNF703, ZSCAN18, ZZEF1

Set: HCC1500 BREAST TenPx12
